Organism: Bos taurus
Source: Gene Ontology annotations
Aspect: biological process
Evidence codes: IBA biological aspect of ancestor; IEA electronic annotation; ISS sequence or structural similarity

Genes annotated directly (6):
- DHX36 (DEAH-box helicase 36): involved in, ISS; IEA
- MOV10 (Mov10 RNA helicase): involved in, ISS
- ZC3H12A (zinc finger CCCH-type containing 12A): involved in, ISS; IBA; IEA
- ZC3H12B (zinc finger CCCH-type containing 12B): involved in, IBA
- ZC3H12D (zinc finger CCCH-type containing 12D): involved in, IBA
- ZFP36 (ZFP36 ring finger protein): involved in, IEA; ISS

Genes annotated directly: involved in, IEA (6):
ZFP36L1 DND1 RC3H1 CPEB3 TARDBP ZFP36L2

GO term: 3'-UTR-mediated mRNA destabilization
An mRNA destabilization process in which one or more RNA-binding proteins associate with the 3'-untranslated region (UTR) of an mRNA.
Identifier: GO:0061158
Parent terms: is a mRNA destabilization
